p0001
Homo sapiens, Harmonizome dataset GeneRIF Biological Term Annotations

Set type: biological term
Association: gene-biological term associations from literature-supported statements describing functions of genes
Measurement: association by literature curation

Genes (100):
ACE ADIPOQ ADNP ADNP2 AGT AHSG ALPP AOC1 APLN APOE BCL2 BDKRB2 BDNF BMP7 BRAF BRCA1 BRCA2 C1GALT1 CCND1 CD53 CDKN2A CEBPA CHAF1B CPB2 CREB1
CRP CSE1L CTCFL CTTN CXCL8 CYP1A2 CYP3A5 DPP4 EDNRB ENHO F2 F3 F5 FLT1 FOXO1 GADD45G GAL GDF15 GOLM1 HJURP HLA-DRB1 HRAS ID1 ID3 IDH1
IFNG IFNL3 IGF2 IL4 IL5RA JUN KIT KLK7 LEP LGALS3 MIF MIR133B MIR185 MIR203A MIR9-1 MIR9-2 MMP1 MMP8 MMP9 MUC16 MYH9 NAMPT NOTCH4 NRAS PCMTD1
PDLIM4 PDX1 PGF PIK3CB PLAU PLAUR PON1 PPARGC1A PTAFR PTGS2 SELE SGTA SLPI SNURF ST18 STAT3 STMN1 TAC3 TGFB1 TNF TP53 TSHZ1 TSLP XDH XRCC1
